Cell type: Morula cell (Blastomere), Embryo
Species: Homo sapiens
Database: CellMarker 2.0
Cell Ontology: CL:0000360
Papers: Genetic programs in human and mouse early embryos revealed by single-cell RNA sequencing. Nature 2013 (PMID 23892778)
Tissue: Embryo
Condition: normal

Marker genes (112):
- ABHD17C (abhydrolase domain containing 17C, depalmitoylase): reported as FAM108C1; single-cell sequencing (PMID 23892778)
- ADCK1 (aarF domain containing kinase 1): single-cell sequencing (PMID 23892778)
- AGL (amylo-alpha-1,6-glucosidase and 4-alpha-glucanotransferase): single-cell sequencing (PMID 23892778)
- AIMP1 (aminoacyl tRNA synthetase complex interacting multifunctional protein 1): single-cell sequencing (PMID 23892778)
- AIRIM (AFG2 interacting ribosome maturation factor): single-cell sequencing (PMID 23892778)
- AKAP12 (A-kinase anchoring protein 12): single-cell sequencing (PMID 23892778)
- ARLN (allregulin): single-cell sequencing (PMID 23892778)
- ARPC3 (actin related protein 2/3 complex subunit 3): single-cell sequencing (PMID 23892778)
- ATP1B3 (ATPase Na+/K+ transporting subunit beta 3): single-cell sequencing (PMID 23892778)
- ATP5MK (ATP synthase membrane subunit k): reported as USMG5; single-cell sequencing (PMID 23892778)
- ATP5PB (ATP synthase peripheral stalk-membrane subunit b): reported as ATP5F1; single-cell sequencing (PMID 23892778)
- BCAT1 (branched chain amino acid transaminase 1): single-cell sequencing (PMID 23892778)
- BTF3L4 (basic transcription factor 3 like 4): single-cell sequencing (PMID 23892778)
- CACHD1 (cache domain containing 1): single-cell sequencing (PMID 23892778)
- CBX3 (chromobox 3): single-cell sequencing (PMID 23892778)
- CCT5 (chaperonin containing TCP1 subunit 5): single-cell sequencing (PMID 23892778)
- CCT6A (chaperonin containing TCP1 subunit 6A): single-cell sequencing (PMID 23892778)
- CFLAR (CASP8 and FADD like apoptosis regulator): single-cell sequencing (PMID 23892778)
- CHCHD4 (coiled-coil-helix-coiled-coil-helix domain containing 4): single-cell sequencing (PMID 23892778)
- CNIH4 (cornichon family member 4): single-cell sequencing (PMID 23892778)
- COX7B2 (cytochrome c oxidase subunit 7B2): single-cell sequencing (PMID 23892778)
- CPNE3 (copine 3): single-cell sequencing (PMID 23892778)
- CPOX (coproporphyrinogen oxidase): single-cell sequencing (PMID 23892778)
- DAPK1 (death associated protein kinase 1): single-cell sequencing (PMID 23892778)
- DCPH1 (damage control phosphatase 1): reported as C6orf211; single-cell sequencing (PMID 23892778)
- DEMA1 (DPM1 ER membrane anchor 1): single-cell sequencing (PMID 23892778)
- DENR (density regulated re-initiation and release factor): single-cell sequencing (PMID 23892778)
- DLX5 (distal-less homeobox 5): reported as SHFM1; single-cell sequencing (PMID 23892778)
- DNAJC25 (DnaJ heat shock protein family (Hsp40) member C25): single-cell sequencing (PMID 23892778)
- DSP (desmoplakin): single-cell sequencing (PMID 23892778)
- EGFLAM (EGF like, fibronectin type III and laminin G domains): single-cell sequencing (PMID 23892778)
- EIF2S2 (eukaryotic translation initiation factor 2 subunit beta): single-cell sequencing (PMID 23892778)
- F2R (coagulation factor II thrombin receptor): single-cell sequencing (PMID 23892778)
- FA2H (fatty acid 2-hydroxylase): single-cell sequencing (PMID 23892778)
- FBXO22 (F-box protein 22): single-cell sequencing (PMID 23892778)
- GDE1 (glycerophosphodiester phosphodiesterase 1): single-cell sequencing (PMID 23892778)
- GDPD1 (glycerophosphodiester phosphodiesterase domain containing 1): single-cell sequencing (PMID 23892778)
- GJA1 (gap junction protein alpha 1): single-cell sequencing (PMID 23892778)
- GLUD1 (glutamate dehydrogenase 1): single-cell sequencing (PMID 23892778)
- GUF1 (GTP binding elongation factor GUF1): single-cell sequencing (PMID 23892778)
- GULP1 (GULP PTB domain containing engulfment adaptor 1): single-cell sequencing (PMID 23892778)
- HACD3 (3-hydroxyacyl-CoA dehydratase 3): reported as PTPLAD1; single-cell sequencing (PMID 23892778)
- HAVCR1 (hepatitis A virus cellular receptor 1): single-cell sequencing (PMID 23892778)
- HDDC2 (HD domain containing 2): single-cell sequencing (PMID 23892778)
- HPGD (15-hydroxyprostaglandin dehydrogenase): single-cell sequencing (PMID 23892778)
- IBTK (inhibitor of Bruton tyrosine kinase): single-cell sequencing (PMID 23892778)
- IPO5 (importin 5): single-cell sequencing (PMID 23892778)
- KAT14 (lysine acetyltransferase 14): reported as CSRP2BP; single-cell sequencing (PMID 23892778)
- KLF3 (KLF transcription factor 3): single-cell sequencing (PMID 23892778)
- KLF4 (KLF transcription factor 4): single-cell sequencing (PMID 23892778)
- KLF8 (KLF transcription factor 8): single-cell sequencing (PMID 23892778)
- LAMA1 (laminin subunit alpha 1): single-cell sequencing (PMID 23892778)
- LDHA (lactate dehydrogenase A): single-cell sequencing (PMID 23892778)
- LDHB (lactate dehydrogenase B): single-cell sequencing (PMID 23892778)
- LRPPRC (leucine rich pentatricopeptide repeat containing): single-cell sequencing (PMID 23892778)
- LSM3 (LSM3 homolog, U6 small nuclear RNA and mRNA degradation associated): single-cell sequencing (PMID 23892778)
- LSM5 (LSM5 homolog, U6 small nuclear RNA and mRNA degradation associated): single-cell sequencing (PMID 23892778)
- LYPLA1 (lysophospholipase 1): single-cell sequencing (PMID 23892778)
- MBNL3 (muscleblind like splicing regulator 3): single-cell sequencing (PMID 23892778)
- MREG (melanoregulin): single-cell sequencing (PMID 23892778)
- MRPL1 (mitochondrial ribosomal protein L1): single-cell sequencing (PMID 23892778)
- MRPL27 (mitochondrial ribosomal protein L27): single-cell sequencing (PMID 23892778)
- MRPS17 (mitochondrial ribosomal protein S17): single-cell sequencing (PMID 23892778)
- MRS2 (magnesium transporter MRS2): single-cell sequencing (PMID 23892778)
- MTFMT (mitochondrial methionyl-tRNA formyltransferase): single-cell sequencing (PMID 23892778)
- MTIF2 (mitochondrial translational initiation factor 2): single-cell sequencing (PMID 23892778)
- MTREX (Mtr4 exosome RNA helicase): reported as SKIV2L2; single-cell sequencing (PMID 23892778)
- NDC80 (NDC80 kinetochore complex component): single-cell sequencing (PMID 23892778)
- NDUFB3 (NADH:ubiquinone oxidoreductase subunit B3): single-cell sequencing (PMID 23892778)
- OLR1 (oxidized low density lipoprotein receptor 1): single-cell sequencing (PMID 23892778)
- PDCL2 (phosducin like 2): single-cell sequencing (PMID 23892778)
- PET117 (PET117 cytochrome c oxidase chaperone): single-cell sequencing (PMID 23892778)
- PIN4 (peptidylprolyl cis/trans isomerase, NIMA-interacting 4): single-cell sequencing (PMID 23892778)
- PLPP1 (phospholipid phosphatase 1): reported as PPAP2A; single-cell sequencing (PMID 23892778)
- PPP2R5A (protein phosphatase 2 regulatory subunit B'alpha): single-cell sequencing (PMID 23892778)
- PRIM1 (DNA primase subunit 1): single-cell sequencing (PMID 23892778)
- PROM1 (prominin 1): single-cell sequencing (PMID 23892778)
- PSMA1 (proteasome 20S subunit alpha 1): single-cell sequencing (PMID 23892778)
- PSMC6 (proteasome 26S subunit, ATPase 6): single-cell sequencing (PMID 23892778)
- PUM1 (pumilio RNA binding family member 1): single-cell sequencing (PMID 23892778)
- RBIS (ribosomal biogenesis factor): reported as C8orf59; single-cell sequencing (PMID 23892778)
- RELL1 (RELT like 1): single-cell sequencing (PMID 23892778)
- RPL11 (ribosomal protein L11): single-cell sequencing (PMID 23892778)
- RPL17 (ribosomal protein L17): single-cell sequencing (PMID 23892778)
- RPL21 (ribosomal protein L21): single-cell sequencing (PMID 23892778)
- RPL22 (ribosomal protein L22): single-cell sequencing (PMID 23892778)
- RPL23 (ribosomal protein L23): single-cell sequencing (PMID 23892778)
- RPL34 (ribosomal protein L34): single-cell sequencing (PMID 23892778)
- RPL39 (ribosomal protein L39): single-cell sequencing (PMID 23892778)
- RPL39L (ribosomal protein L39 like): single-cell sequencing (PMID 23892778)
- RPL7 (ribosomal protein L7): single-cell sequencing (PMID 23892778)
- RPS27A (ribosomal protein S27a): single-cell sequencing (PMID 23892778)
- RRM1 (ribonucleotide reductase catalytic subunit M1): single-cell sequencing (PMID 23892778)
- S100A11 (S100 calcium binding protein A11): single-cell sequencing (PMID 23892778)
- SDHD (succinate dehydrogenase complex subunit D): single-cell sequencing (PMID 23892778)
- SERBP1 (SERPINE1 mRNA binding protein 1): single-cell sequencing (PMID 23892778)
- SLC35B3 (solute carrier family 35 member B3): single-cell sequencing (PMID 23892778)
- SLCO4C1 (solute carrier organic anion transporter family member 4C1): single-cell sequencing (PMID 23892778)
- SPTSSA (serine palmitoyltransferase small subunit A): reported as C14orf147; single-cell sequencing (PMID 23892778)
- SSBP1 (single stranded DNA binding protein 1): single-cell sequencing (PMID 23892778)
- TMA7 (translation machinery associated 7 homolog): reported as CCDC72; single-cell sequencing (PMID 23892778)
- TMEM33 (transmembrane protein 33): single-cell sequencing (PMID 23892778)
- TRMT10A (tRNA methyltransferase 10A): reported as RG9MTD2; single-cell sequencing (PMID 23892778)
- TSLIG1 (tRNA splicing ligase complex subunit 1): single-cell sequencing (PMID 23892778)
- TSPAN6 (tetraspanin 6): single-cell sequencing (PMID 23892778)
- TUBB3 (tubulin beta 3 class III): reported as TUBB4; single-cell sequencing (PMID 23892778)
- TXN (thioredoxin): single-cell sequencing (PMID 23892778)
- TXNDC12 (thioredoxin domain containing 12): single-cell sequencing (PMID 23892778)
- UQCRB (ubiquinol-cytochrome c reductase binding protein): single-cell sequencing (PMID 23892778)
- UQCRH (ubiquinol-cytochrome c reductase hinge protein): single-cell sequencing (PMID 23892778)
- WEE1 (WEE1 G2 checkpoint kinase): single-cell sequencing (PMID 23892778)
- YIPF4 (Yip1 domain family member 4): single-cell sequencing (PMID 23892778)
